Relations of Saccharomyces cerevisiae CUL3 in curated interaction databases, through Pathway Commons

CUL3 interacts with BUB1 (IntAct) [PMID 16554755]; CCR4 (BioGRID) [PMID 29158339]; ISM1 (IntAct) [PMID 16554755]; MLC1 (IntAct) [PMID 16554755]; SND1 (IntAct) [PMID 16554755]; SRC1 (IntAct) [PMID 16554755]; SSA1 (IntAct) [PMID 19536198]; SSA2 (IntAct) [PMID 19536198].
CUL3 is in a complex with ELA1 (IntAct) [PMID 14681455].